Phenotype: increased stomach mucosa thickness
Species: Mus musculus
Database: Mouse Genome Informatics, Mammalian Phenotype annotations of single-gene genotypes
Description: greater than the normal depth or width of the of the mucous layer of the stomach wall
Identifier: MP:0005211
Synonyms: expanded mucosal thickness of the stomach; increased thickness of gastric mucosa
Parent terms: is a stomach mucosa hyperplasia

Genes whose perturbation gives this phenotype (9):
- Tff1 (trefoil factor 1): Tff1<tm1Mrio>/Tff1<tm1Mrio> PMID:8824193; Tff1<tm1Mrio>/Tff1<tm1Mrio> PMID:12768581
- Keap1 (kelch-like ECH-associated protein 1): Keap1<tm1Mym>/Keap1<tm1Mym> PMID:14517554
- Kcnq1 (potassium voltage-gated channel, subfamily Q, member 1): Kcnq1<tm1Apf>/Kcnq1<tm1Apf> PMID:11120752
- Ocln (occludin): Ocln<tm2Sts>/Ocln<tm2Sts> PMID:11102513
- Atp4b (ATPase, H+/K+ exchanging, beta polypeptide): Atp4b<tm1Ird>/Atp4b<tm1Ird> PMID:10464136
- Runx3 (runt related transcription factor 3): Runx3<tm1Yito>/Runx3<tm1Yito> PMID:11955451
- Neurog3 (neurogenin 3): Neurog3<tm1(EGFP)Khk>/Neurog3<tm1(EGFP)Khk> PMID:12080087
- Hrh2 (histamine receptor H2): Hrh2<tm1Wtn>/Hrh2<tm1Wtn> PMID:10862789
- Foxl1 (forkhead box L1): Foxl1<tm1Hfk>/Foxl1<tm1Hfk> PMID:11162636
